Organism: Mus musculus
Source: MSigDB 2026.2.Mm, GO molecular function

Members (5):
Cyb5r3 Cyb5r2 Cyb5r4 Cyb5r1 Cyb5rl

Gene list: GOMF_CYTOCHROME_B5_REDUCTASE_ACTIVITY_ACTING_ON_NADH
cytochrome-b5 reductase activity, acting on NADH
Exact source: GO:0090524
